positive regulation of protein lipidation
Homo sapiens, miEAA, miRPathDB GO Biological process mature

microRNAs (1):
- hsa-miR-656-3p
